# glucosylceramide catabolic process

Organism: Mus musculus
Source: Gene Ontology annotations
Aspect: biological process
Evidence codes: IBA biological aspect of ancestor; IDA direct assay; IEA electronic annotation; IMP mutant phenotype; ISO sequence orthology

The chemical reactions and pathways resulting in the breakdown of glucosylceramides, any compound formed by the replacement of the glycosidic hydroxyl group of a cyclic form of glucose by a ceramide group.

Genes annotated directly (2):
- Gba1 (glucosylceramidase beta 1): involved in, IMP (occurs in cerebral cortex neuron) PMID:21700325; IMP (occurs in midbrain) PMID:23707074; IDA PMID:24211208; IBA; 2 more
- Gba2 (glucosidase beta 2): involved in, IMP PMID:17080196; IDA PMID:23250757; IEA; ISO

Identifier: GO:0006680
Synonyms: glucosylceramide breakdown; glucosylceramide catabolism; glucosylceramide degradation
Parent terms: is a glucosylceramide metabolic process; is a glycosylceramide catabolic process
